WW domain binding (GO:0050699)
Mus musculus, miEAA, GO Annotations indirect mature

microRNAs (37):
mmu-miR-27b-3p mmu-miR-672-3p mmu-miR-290a-5p mmu-miR-466q mmu-miR-694 mmu-miR-5116 mmu-miR-19b-3p mmu-miR-149-5p mmu-miR-3061-3p mmu-miR-342-3p mmu-miR-7042-5p mmu-miR-20a-5p mmu-miR-92a-3p mmu-miR-203-3p mmu-miR-7229-3p mmu-miR-1932 mmu-miR-1191a mmu-miR-467f mmu-miR-292a-5p mmu-miR-3065-5p mmu-miR-34b-5p mmu-miR-22-3p mmu-miR-1948-3p mmu-miR-146a-5p mmu-miR-362-3p
mmu-miR-495-3p mmu-miR-329-3p mmu-miR-450a-5p mmu-miR-26a-5p mmu-miR-124-3p mmu-miR-377-3p mmu-miR-466f-3p mmu-miR-129-5p mmu-miR-24-3p mmu-miR-1192 mmu-miR-669c-3p mmu-miR-27a-3p
